posterior polymorphous corneal dystrophy 3
Danio rerio, Alliance of Genome Resources disease annotations

A posterior polymorphous corneal dystrophy that has material basis in heterozygous mutation in the ZEB1 gene on chromosome 10p11.22.

Identifier: DOID:0110857
Synonyms: PPCD3
Parent terms: is a monogenic disease; is a posterior polymorphous corneal dystrophy
Evidence codes: IEA electronic annotation

Associated genes (2):
- zeb1b (zinc finger E-box binding homeobox 1b): implicated via orthology, IEA based on ZEB1 (Hsa)
- zeb1a (zinc finger E-box binding homeobox 1a): implicated via orthology, IEA based on ZEB1 (Hsa)
